NatA complex
Bos taurus, Gene Ontology annotations

A conserved complex that catalyzes the transfer of an acetyl group to an N-terminal Ser, Ala, Gly, or Thr residue of a protein acceptor molecule. In Saccharomyces the complex includes Nat1p and Ard1p, and may contain additional proteins.

Identifier: GO:0031415
Synonyms: N-terminal acetyltransferase A complex
Parent terms: is a N-terminal protein acetyltransferase complex
Aspect: cellular component
Evidence codes: IBA biological aspect of ancestor; IEA electronic annotation

Genes annotated directly (5):
- NAA10 (N-alpha-acetyltransferase 10, NatA catalytic subunit): part of, IEA; IBA
- NAA11 (N-alpha-acetyltransferase 11, NatA catalytic subunit): part of, IEA; IBA
- NAA15 (N-alpha-acetyltransferase 15, NatA auxiliary subunit): part of, IEA
- NAA16 (N-alpha-acetyltransferase 16, NatA auxiliary subunit): part of, IBA; IEA
- NAA50 (N-alpha-acetyltransferase 50, NatE catalytic subunit): part of, IBA
